Brachydactyly type B
Homo sapiens, Enrichr library Rare Diseases AutoRIF Gene Lists

Set type: genes associated with a disease
Resource: https://amp.pharm.mssm.edu/geneshot/

Genes (27):
- SMAD1 (SMAD family member 1)
- TYR (tyrosinase)
- MAGED1 (MAGE family member D1)
- WNT5A (Wnt family member 5A)
- ALG6 (ALG6 alpha-1,3-glucosyltransferase)
- MAL (mal, T cell differentiation protein (MAL blood group))
- NOG (noggin)
- MSX2 (msh homeobox 2)
- SRC (SRC proto-oncogene, non-receptor tyrosine kinase)
- GDF5 (growth differentiation factor 5)
- VANGL2 (VANGL planar cell polarity protein 2)
- TIMP3 (TIMP metallopeptidase inhibitor 3)
- ADO (2-aminoethanethiol dioxygenase)
- GNAS (GNAS complex locus)
- DLX5 (distal-less homeobox 5)
- WNT3A (Wnt family member 3A)
- PTK2 (protein tyrosine kinase 2)
- FLNB (filamin B)
- MPG (N-methylpurine DNA glycosylase)
- WNT1 (Wnt family member 1)
- SLURP1 (secreted LY6/PLAUR domain containing 1)
- BMP4 (bone morphogenetic protein 4)
- ROR1 (ROR family WNT receptor 1)
- PGD (phosphogluconate dehydrogenase)
- ROR2 (ROR family WNT receptor 2)
- TWIST1 (twist family bHLH transcription factor 1)
- TRPS1 (transcriptional repressor GATA binding 1)
